thymidine biosynthetic process
Mus musculus, Gene Ontology annotations

The chemical reactions and pathways resulting in the formation of thymidine, deoxyribosylthymine thymine 2-deoxyriboside, a deoxynucleoside very widely distributed but occurring almost entirely as phosphoric esters in deoxynucleotides and deoxyribonucleic acid, DNA.

Identifier: GO:0046105
Synonyms: deoxyribosylthymine biosynthesis; deoxyribosylthymine biosynthetic process; thymidine anabolism; thymidine biosynthesis; thymidine formation; thymidine synthesis
Parent terms: is a thymidine metabolic process; is a pyrimidine deoxyribonucleoside biosynthetic process
Aspect: biological process
Evidence codes: IEA electronic annotation; ISO sequence orthology

Genes annotated directly (4):
- Fzr1 (fizzy and cell division cycle 20 related 1): acts upstream of or within, ISO
- Dtymk (deoxythymidylate kinase): involved in, IEA; ISO
- Tk1 (thymidine kinase 1): involved in, IEA; ISO
- Cdk1 (cyclin dependent kinase 1): acts upstream of or within, ISO
